Organism: Danio rerio
Source: FishEnrichr library GO Biological Process GeneRIF Predicted zscore
Set type: genes predicted for the term from their co-expression with genes already linked to it

Genes (91):
erbb3a, il6st, sdc2, cisha, wt1b, tgfb1a, fn1b, tgfb3, foxo1a, cav1, jupa, crabp2a, mmp14a, fosl2, sdc4, acvrl1, slc16a7, gata6, slc26a2, scube3, itgb1a, tcf21, socs3a, wnt5b, pdgfrb,
cd2ap, ptgdsb.1, nocta, igf1, stat6, gadd45ba, optn, lum, creb3l2, tgfb2, jun, grhl1, col12a1b, hnf1ba, crispld2, erbb2, mmp2, klf4, aqp3a, ptges, ltbp3, dpt, foxa3, net1, boc,
slc20a1b, gadd45ab, jdp2b, foxa2, foxc1b, jag1b, sparc, egr1, myo1ea, tp63, lrp5, krt8, vclb, tnfrsf1a, spry4, dusp6, cldnb, cavin1b, ar, cxadr, aldh1l1, runx2b, sqstm1, piezo1, egfra,
cyp26b1, col9a1b, angptl3, xbp1, il4r.1, rbp4, ephb4b, ccdc80, dlx3b, abcc6a, plxnb2a.1, enpp2, f10, fosab, cxcl18b, wnt5a

Gene set: regulation of hematopoietic stem cell differentiation (GO:1902036)
